GRM
Homo sapiens, Harmonizome dataset CCLE Cell Line Gene Expression Profiles

Set type: cell line
Association: gene-cell line associations by differential expression of gene across cell lines
Measurement: gene expression by microarray

High expression (437):
HYAL4, RAB11B, OGFR, WDR31, PRSS3P2, ARHGAP6, GLDN, SLC25A22, UBALD1, CENPB, POLR3F, PRSS3, PSMB2, KPNA6, MRGBP, CAPN15, ADISSP, MAP2K7, XAB2, CSNK2A1, SUFU, DNAJC5, ELK1, PHC2, TAF4,
STAU1, TFAP4, POTEKP, S1PR3, SLC71A2, HPCAL1, CKS2, ABCD1, ZNF777, ITPA, FAM120A, WASL, TXLNA, NTSR1, SLC1A7, APCDD1L, NHERF2, SIX2, NR5A2, WLS, CARM1, NCS1, MOCS3, SF3B4, KDR,
SLC17A9, SIRPB1, CARD19, PLK1, PRKCA, SLC4A2, SNRPB, KLC2, MORC4, DPP9, HIVEP3, ATXN7L2, NCDN, ZC3H18, ADRM1, TPD52L2, TRMT61A, GGT5, NCOR2, PRSS1, TCOF1, GEMIN5, CEBPB, UBE2O, DIRAS3,
PSMF1, EGR4, SLC35E4, ADGRE2, SLC6A9, ZNF282, SOCS3, TGFB1, SYN1, MTG2, RAVER1, NCOA5, BIN1, NXT1, PSAPL1, ATG9A, SLC25A51, GATAD2A, KCTD5, TBL3, CACNG6, CA9, PHF12, CD177, JCAD,
KTI12, ACSF3, TMEM98, CYP11A1, PLPP4, GFPT2, XTBD1, ISG20L2, MRPS2, YTHDF1, SPSB1, LINC00311, PCED1B, PTPRF, HMGXB3, PTPA, TMEM39B, TGM2, GAS2L1, CTDP1, LYPD6B, NRSN2, NABP2, DGCR5, SPATA2,
NOM1, STK35, ANP32CP, CNOT3, ALDOA, NUP205, MRPL37, BHLHE41, SF3A1, TNS4, PLP2, DDX10, ABCA2, RNF24, ZNF512B, PRPF4, IDH3B, ACO1, LARP1, SMAD3, IGSF11-AS1, GPR3, SNAPC2, CALHM3, ZNF628,
LOC440981, HTR7, SEMA6B, SFXN3, FOXL2, ERF, SPOUT1, GJA3, SRC, PA2G4, IPPK, HK2, PRCC, ASB6, QPCTL, ARFRP1, FAM53C, LOC100506457, DNAJB6, OAF, CDS2, COL13A1, PRR12, TLN1, ENTREP3,
HYI, RNF220, SHC1, ANXA10, CAP1, URM1, SF3A3, CYGB, TOMM34, HPDL, CDCA4, WNT4, ZBTB45, MAVS, TUBA1C, RPUSD1, CSTF1, ARAF, BICD2, FOXL1, HMGA1, HDGF, DHX34, UCKL1, POLR1G,
BCL9L, REXO4, PLAAT5, COLGALT1, MUC5AC, RPS6KA4, THAP4, ZGPAT, PPP1R14A, MEN1, ELOB, PDLIM4, TSPAN16, SIN3B, BCORL1, ZNF792, SLC19A1, LIPG, ZMIZ1, TIMM23, XRN2, SAC3D1, DPH2, UBAP2L, SLC9A7,
ZBTB7A, SUV39H1, TIMP1, LINC00313, ARMC10, SLC23A2, NKAIN3, SF1, PHOSPHO1, NUMB, NGEF, TBC1D13, SPINDOC, EXOSC6, RPP25, IRF2BP1, TBC1D10B, ST6GALNAC4, DMBX1, CCDC27, SSBP1, POP7, SHH, FTSJ1, NPAS2,
EPHB6, AXIN1, CACNG8, TAGLN2, TFE3, LRRC8E, DOLPP1, MRPS26, AGAP3, PNPLA6, ERI3, SMYD5, ZNF609, ERAL1, SORCS2, OTUD5, PLXNA1, AKT1S1, FPGS, PGK1, PTPRA, DEDD, MTCL2, CDC42EP4, TRPA1,
CACUL1, FAM225A, MRPS15, SLC35C1, CTXN1, SAMD1, DYNC2I2, HNRNPAB, FLYWCH2, ESYT2, CFL1, CIZ1, INO80E, NELFB, KRT19P2, PRMT6, HDAC1, ZNF358, TRIM8, PML, FUBP1, PTBP1, AFAP1, SHCBP1L, LOC100652931,
B4GALT5, MAP1S, SMIM11, INTS5, NAA20, NDP, GATA4, UBE3C, C12orf43, MYADM, CCDC137, LINC02905, RPS21, HGS, DNM1, PKM, LRRC41, PFKP, KDM5C, IFT54, FKBP1A, STEAP3, ELFN2, PPRC1, CPZ,
SUPT6H, IRAK1, CLCN4, IL18, WSCD1, NCKAP5L, AURKA, SNX30, UBE2NL, RAE1, U2AF2, RRP1, BRD4, LGALS12, TAF6L, ZCCHC24, UCK2, GRWD1, IGFBP4, SMARCD1, AP5S1, SMG5, ARHGDIA, ZYX, MARCKSL1,
TRAPPC12, ST6GALNAC6, NSFL1C, AP2A1, RBM10, HTR1D, WNK2, LINC01561, UBE2R2, ABCF2, IGFBP1, MPV17L, SNRNP70, CCDC124, YRDC, SLC45A1, NOC4L, NOX5, ARMH3, USB1, IFFO2, CDC25B, NOP16, SIX3, VMA21,
COPS7B, ZNF746, NKRF, KRT80, ANKRD13B, MAP7D1, ARHGAP39, AQP1, CDK20, ACTN4, B4GALT2, PPDPF, SPATS2L, RUNDC1, TMEM185B, PITPNM2, ARHGAP23, CCDC9, AAMP, IMPDH1, ARFGAP1, GPI, ZNF584, AGO1, UBA1,
LIFR, RRP12, RUVBL1, TRIR, MAP3K11, HAS2, RELA, SOX7, APOL3, RAB27B, NUP188, ZNF687, ARHGAP26, BCAR3, ADAMTS10, NDE1, PODXL, ZNF668, TNIK, POM121L9P, ARG1, HELZ2, F2RL1, MOV10, BTBD2,
LMNB2, MID1IP1, GSK3A, HPS6, CORO2B, SLC6A8, HPS3, CHTF8, KLHL4, BBS5, PCNA, CFAP47

Low expression (504):
ASAH1, ELMOD2, ITLN1, PRKAG3, VN1R1, PEX2, CCDC191, ZNF564, PMM1, TAPT1, RNF133, GPR34, LOC100131564, NTN5, TBX19, LYG1, LOC643201, GARNL3, RFPL3, TAX1BP1, CCDC150, MALAT1, ZNF396, HNRNPA2B1, DTNB,
NIPBL, TMEM260, EBLN2, OR12D2, PTH2, TLL1, SENP7, LOC100506929, VENTX, SPATA6L, MPPE1, TEX29, SPEM2, SAG, PADI2, EZHIP, SNTN, PRDM10-DT, RXRG, LINC00174, DSC1, MMUT, KLHL28, CRB3, ZNF12,
MAGEB4, DNAJC5B, DZIP3, MAMSTR, PLEK, GUCY2D, SNX13, N4BP2L2-IT2, DUOX2, KLHDC2, SNAI3, NPTX2, LINC00112, LRRTM2, CHIA, LINC01558, AHSA2P, EXOC1, C1orf54, BTBD6, NOVA2, SERTM1, RBAK, KCNA4, LINC00588,
CDH24, UTS2B, PRDM7, CCDC178, CD244, POLR1HASP, ZNF184, PIRT, GALNT17, COLGALT2, ACOT13, PLAC4, OR7A10, VPS8, SLC45A2, CCNB3, SFRP2, PCGEM1, LOC100507424, C19orf73, KLRC4, TRMT9B, CATSPERE, ANKRD12, FIG4,
DACT3, LOC643355, MFSD8, CD38, BLTP1, LOC401324, APOBEC3D, LINC02880, C2CD5, SEC22A, NECAB2, FAM124A, SDR39U1, GAB1, SULT1C4, AGTPBP1, ZNRF4, AMY2B, PCBP1-AS1, SLC24A2, FAM13A-AS1, NEB, PRDM13, NOL4, NEK8,
KRABD1, RBM26-AS1, LOC284561, TNR, HOGA1, MED12L, STAB2, SMIM19, MANBA, PRMT5-AS1, KLHDC7B, PTN, CCM2L, ITM2B, FAM184A, RNF146, MYCL, TRAV17, TTTY12, PCDH17, FAM3B, SLC4A5, SPATA31F2P, GPLD1, EIF4A2,
PLAC9, RNF144B, CYP27B1, PANK3, KRABD2, CXXC1P1, PCDHAC1, IFT80, ZNF541, CYSLTR1, LYST, SEMA5B, PDCD1, SOS2, NELL1, TTTY15, P2RY14, DUSP8, FERD3L, LRRC32, LOC441025, SLCO4C1, IL21R, HMGCS1, C2orf80,
SYF2, VPS50, ZNF638, ORC3, ZNF554, ADAMTSL3, COL11A2, SORBS1, TFDP3, LRRC3B, LOC100506895, ADRA1B, AKAP6, TRIP11, SIRT5, HABP2, NKTR, C1orf220, ESRRG, SEC31B, DOP1A, CEP350, MTIF3, GDF9, ADCK5,
ADORA3, TIPARP-AS1, AXDND1, PEX39, IDI1, COX4I2, ZFP42, MAP4K5, SGPP2, GLS2, OSCAR, NEURL3, TRPM6, MAPK10, COG6, GREB1L, TAS2R13, MMP9, PROKR2, ZDHHC23, RDM1, BICRAL, STAC2, SPSB2, PRAC2,
SERPINB4, MIR4500HG, AKAP9, EDNRA, CLVS2, AP3B2, PCMTD1, NHLRC3, ITSN2, TMEM125, S100A7A, CLUHP3, TMCC1, SNX16, LOC100507616, TPTE2P6, XGY2, GPR31, LMBRD1, TEX14, H4C1, APBB1IP, LUZP2, KLHDC1, FAM220A,
DIPK1C, HOXC11, TMEM242, BMP6, CPO, ZC3H7A, LY6G6C, PRR34, PARVG, GDAP1L1, ITGAM, C1GALT1, MIOS, FBXL7, AMT, TPSG1, TRIL, TDRD9, ZIC3, NEURL1B, ARHGDIG, POMK, CCDC174, CR2, TCL6,
IL12RB2, CD80, SENP6, N4BP2, TRAV23DV6, NEU3, AQP9, PNISR, PHIP, CES5A, STARD5, DNAJB14, NALF2, TCEAL7, KRT84, AHI1, TPT1-AS1, GABRB1, LOC284395, SYNGR4, GSTM5, MIA2, SEPTIN7P2, FBXL4, PLCB1,
CCNL2, IKZF2, FRZB, TRIM10, LOC100507461, GBA3, TMOD1, CDC16, SLC22A14, INTS6L, LINC00319, LOC100507140, HHIPL2, RSRP1, LUZP4, SASH1, GABBR2, FCMR, ABCC9, SLC35A5, USF3, PCDH10, MON2, CACNA1B, NLRP8,
DIP2C-AS1, GLIS3-AS1, ARK2C, PLA2G6, N4BP2L1, LINC02915, TBCK, OR2F2, FBXL21P, DRP2, IGSF3, ZNF582, RAB17, SLC34A2, ADCYAP1, CPPED1, TMEM175, MEGF10, ZNF287, SLC7A8, CENPC, DERA, TDRD10, TMPRSS11D, OTULINL,
PRKAB2, DORIP1, ACTRT2, MSS51, LOC100506606, C8orf44, SLC24A4, CATSPERG, CEP295, HS3ST5, ZNF583, GDPD1, ZNF674, NIBAN3, N4BP2L2, KRTAP3-2, ZNF226, FLI1, LIG4, SEMA4A, RIMS2, ACHE, CAPNS2, IL2RG, MOGAT2,
LOC648691, KCNC1, CD83, CFAP44, LCORL, BOC, CEP162, KCNJ3, WFDC2, MIR7-3HG, DNAH17, HOXD1, DTX2P1-UPK3BP1-PMS2P11, KLHL41, SRGAP3, OLFM2, CRYAA, CCNT2, MTHFR, MGC16275, NPBWR2, TSGA10, LINC00189, EBAG9, ATL1,
ZSCAN12P1, MCEE, LOC100505938, LOC554206, CLDN15, BDNF-AS, DCT, C5, LOC100506124, RIMS3, LOC339166, HECW2, SYN3, SLIRP-OT1, VCPKMT, LOC100652972, STON1, RPRM, SLC35B3, GUCY2F, PYROXD1, FARP2, BTBD7, PATL2, ETAA1,
SLC26A4, FLJ45513, LNX2, PPDPFL, TRAPPC6B, RNF13, THAP6, TTC14, NOP14-AS1, HOXD11, HS3ST2, OARD1, LNX1, SIGLEC1, SLC30A3, USPL1, GREM2, AHRR, DKFZp451B082, GPR21, EXOC3L1, METTL14, SEPTIN3, REV3L, HCG4B,
RPL13AP17, PAN3-AS1, CBLN3, LDHB, MRAP2, MDN1, GSDMB, C21orf91-OT1, GNRH1, MAB21L4, CRYGS, ERG28, TRAV22, NAP1L3, KCNA3, TRAPPC8, UNC79, OLIG1, ADARB2-AS1, SPON1, LOC100131347, CYP2U1, ADAM23, ASB14, SULF1,
ZNF345, DMXL1, MYRF-AS1, CDC20B, TF, FNTA, CD27, AVPR1B, SYNE2, GTF3C3, TAS2R14, CCDC186, TAFA2, ZSCAN23, SNORA25, LOC692247, CYP2B6, WDFY3-AS2, TSHR, GNPTG, CELA3A, ZNF84, NEK3, SESTD1, PHF3,
LRRN4, MANEA, VCPIP1, LINC00487
